Gene set: MP_DECREASED_POST_TETANIC_POTENTIATION
Species: Mus musculus
Database: MSigDB 2026.2.Mm, Mammalian Phenotype Ontology
Description: reduction in the size or duration of potentials that persist after tetanic stimulation of central synapses
Exact source: MP:0002922

Members (11):
Syn2, Grm4, Cnga2, Syngr1, Sct, Usp14, Cybb, Shank3, Grik3, Mapk9, Atxn7
